# PMC10055465-media-2.xlsx-ST18-Unnamed 16 ST18

Organism: Homo sapiens
Source: Enrichr library Rummagene transcription factors
Set type: gene sets mined from supplementary tables of open-access papers
Resource: https://rummagene.com/

Genes (85):
ABCB9 ABHD1 ADGRB3 AK5 AKAP10 AKT3 ANAPC4 APOA5 APOC1 APOE ARL5B BLTP3A BMAL1 BPTF CACNB2 CALN1 CAMKV CAPZA1 CENPA CHMP1A DCAF5 DPEP1 DUSP29 ESR1 EXD2
FBXL19 FOXP2 GATA4 GRIA1 GRK4 ILDR2 ILRUN INA JADE2 KCNK3 KLF7 KMT5A KNTC1 L3MBTL3 MAD1L1 MAML3 MANBA MAPKAP1 MDGA2 METTL21A MKRN1 MKRN4P MLLT10 MPHOSPH9 MSANTD1
MST1R NAGA NRXN1 PBX3 PCSK7 PHETA2 PHF2 PITPNM2 PPP6C PRR16 RGS12 ROBO2 RYR2 SEMA3F SLC39A8 SLC45A4 SLC52A1 SLC52A2 SNAP91 SND1 SORCS3 SP4 SPAST SPECC1 SPEG
STMN3 TCF4 TENM2 TRAF3 TRAIP UBE3D WNT2B XKR6 ZBTB46 ZPBP

Study: PMC10055465
